Gene set: nutrition disease
Species: Homo sapiens
Database: Harmonizome dataset DISEASES Text-mining Gene-Disease Association Evidence Scores
Description: An acquired metabolic disease that is characterized by an insufficient intake of food or of certain nutrients, by an inability of the body to absorb and use nutrients, or by overconsumption of certain foods. (Human Disease Ontology, DOID_374)
Set type: disease
Association: gene-disease associations from automated text-mining of biomedical literature
Measurement: association by text-mining

Genes (844):
CBLIF, FTH1, FTL, TF, LEP, TFRC, MC4R, TMPRSS6, GAST, HAMP, INS, ALB, TKT, F2, GHRL, TTR, LEPR, CRP, CSN1S1, SIM1, TG, BGLAP, CYGB, HJV, FTO,
PTH, GPX1, IGF1, GPX5, TCN2, ALPG, ALPP, ALPL, GPX4, ATP4A, ATP12A, F3, AGRP, CD79A, PPARG, PYY, PEMT, TBC1D1, MC3R, POMC, GGCX, IL6, SLC11A2, TRH, TCN1,
LCT, MGP, CP, F7, RETN, GIP, PROS1, HFE, VKORC1, SH2B1, UCP1, DNAH8, PCSK1, SLC44A1, GSR, TNF, CBL, BMP6, ADRB3, TPO, TDO2, KYNU, CCK, PPY, GCG,
NPY, FGF23, TFR2, MGAM, LTF, NEGR1, GOT2, EPO, TBC1D14, HBA2, CYBRD1, SHBG, HBA1, INSIG2, HP, SOD2, UCP2, INSR, HPR, IRS1, AQP7, MRAP2, SLC40A1, TRPV5, IGFBP3,
KL, HSD11B1, CD4, LIPE, CHGA, RBP4, PIGA, GGT1, OGDH, SREBF1, SIRT1, CAT, SELENOS, SST, OSBPL11, GOT1, LPL, HEPH, SLC27A4, FASN, CHDH, SERPINC1, UCP3, BCHE, NAMPT,
APOB, STAT3, SOCS3, F8, AIRE, APMAP, TGM5, AHSG, SERPINA7, NPS, SEC16B, KCTD15, GGT6, UBE2D1, SAXO6, CLYBL, KDM5D, ETNK1, SLC6A19, BDNF, CNPY3, GIPR, IGFBP1, GAD2, SACK1D,
APOA1, FHL1, GPX3, GPX6, FABP2, COG2, PLIN5, HAAO, HCRT, SLC19A2, NCKAP5, F5, MCHR2, DERA, GNPDA2, IRS2, ADIPOR2, EPGN, CALCA, PPARA, TULP2, NAPRT, GPR148, JCAD, ITLN1,
GCK, LAP3, MTR, TMPRSS15, STEAP3, COPZ1, HBD, UGT3A2, LIPF, HBE1, MTCH2, SERPINE1, DSE, DECR1, ALDOB, PFKFB3, PLPPR4, PLG, REN, SPARC, SLC19A3, SYTL4, TRPV6, HCAR2, BHMT,
RGN, TNFRSF12A, SPP1, OR10K2, GGT2P, CALB1, GPX8, UGT2A1, NR3C1, IGLV3-21, ACSM3, CD79B, THTPA, HGS, TREH, NTS, HACL1, TRERF1, FABP4, RARRES2, FOXB1, F9, INSL4, CTNNBL1, KISS1,
AKT1, FLAD1, SLC23A1, UGT2A3, UGT3A1, CDKN3, DHTKD1, CCL2, MLN, HPX, OR10T2, GNAS, LIN7A, ARL6IP5, TPK1, PCYT2, PRLHR, SLC2A2, PLIN1, PAQR7, FAAH, SLC16A1, COX6B1, NCR3, ANKLE2,
IDH3B, IL18, GPT2, BBS4, STEAP1, VWF, ENPP1, G6PD, RPL22, PPAN, ACACB, LYPLAL1, GAS6, VDR, PCK2, ACHE, PACS1, QPRT, ALDOC, TIMELESS, THPO, TGFB1, IKBKB, IGF2, CD36,
ARSL, BRD2, SLC43A2, MMUT, SP6, MB, DDX42, SI, PER1, CYP27B1, PLOD1, ACOX3, DIO1, SULT2A1, FN1, DNMT3L, MLXIP, GADD45GIP1, HAL, C3, HK1, ARL6, ARNT2, GLS2, SLC27A1,
MTPAP, KRT84, SERPINA6, BBS1, IL2, SDF4, CES3, SNAP25, UGT2B28, SLC1A5, PPARD, HLA-DOA, GAPDH, SLC44A2, CTNNA1, HLA-C, GHR, PNPLA3, GHRH, GLP1R, ACO1, ACOX1, HMOX1, NOCT, TNFRSF1A,
PFKM, SCD, MTOR, ADIPOR1, SEC24B, FABP5, HBB, MTHFR, NAPEPLD, PNPLA2, PGA4, PGA3, APOE, ARHGEF3, FECH, WIPF2, TSHB, PDHA2, PROKR1, ALAD, DCPS, CACNA2D3, HOPX, CYB5R2, CDCA8,
FNDC5, FGD1, CYP2E1, CNR1, LMAN1, TXNDC9, CCKAR, MCFD2, MIOX, ANGPTL4, PNMA1, CRTC1, PRDX4, LYZ, ETV5, LNPEP, CRH, F10, MEN1, ATP11A, GNMT, APOC3, RPGRIP1L, DRD2, GLB1,
STEAP4, NTRK2, BMP1, PCK1, BSX, FGF21, GGTLC1, GPT, OR5K1, CROCC, THAP3, SIAE, FADS2, POLI, PIGR, NTF4, DOCK5, SDS, FAM120A, STXBP3, MC2R, GGT5, MT4, NPY2R, NMUR2,
CASS4, GANAB, NNMT, SPON2, SLC6A20, PC, GLYAT, PCTP, PCSK7, ARL13B, GGT7, TMEM18, ADAMTS8, GPS2, GLUD1, SRP72, P4HB, CHD8, DGKZ, ALMS1, GPS1, ZNF148, ADIPOQ, EXOSC4, SLC46A1,
PRLH, ERH, MAF, NHS, IRS4, PTER, LPCAT3, PRAMEF12, OSBP, IDH3G, CYP24A1, RAB11A, MBOAT4, SELENOW, IDH3A, MC5R, NPC1, STC2, LPCAT2, KIF1B, ADAR, DPYD, RTN1, PNPO, PVALB,
HOXB5, FOXJ2, AKTIP, COQ9, LSM1, ENSA, ITGAD, SLC2A5, YWHAG, HADH, PRKCH, SLC2A4, IL33, MT1E, CTSS, COG6, SDC3, NRG1, NRXN3, ADRA2B, UGT1A10, UGT1A8, UGT1A5, SLC25A1, UGT1A4,
LPA, DPYS, TRAPPC9, PDP1, GYPC, MS4A3, BBS12, SLC25A19, NR1H2, DNMT1, BBS10, PRRC2A, LRRC38, NEIL1, MIR130B, PIK3R2, RPAP3, AEN, F2R, HAND2, RUNX2, DAND5, SLC5A1, PARP1, FOXL2,
NGDN, PPP6R2, HLA-DRB1, EPB41, CD40LG, ACSS2, EMILIN1, FLNA, BCS1L, CHRFAM7A, PMF1, TKTL1, SLC4A4, GPX7, LARGE2, CCBE1, PTGER2, CHAT, SHMT1, LTA4H, GSPT1, KRT86, IDO1, NDP, DDC,
BLMH, REG1A, SERPINB8, PAAF1, CALM3, CALM2, KMO, RARG, CALM1, UGT2B11, THEM5, CYB5A, UGT2B10, GLO1, IL17C, UGT2B15, CHKA, CCL23, NGF, VAV2, TCERG1, ID4, UGT2B4, NDUFA1, TET1,
BMP5, TPH1, DCT, UGT2B17, IL10, GKN1, CYP7A1, SET, SCARB1, TKTL2, ACE2, CLCN7, DBH, OAT, UGT1A7, UGT1A9, GPC1, ZP3, IGFBP4, NRIP1, PRDX5, ADH4, DBI, TYROBP, GANC,
APLP2, HADHA, FAIM2, RBP1, CHMP2A, UBA1, APOA2, TNFSF15, CYP4B1, RFX5, NNAT, TSHR, PTGER4, TXN, RAB3D, CILK1, MTHFD1, IGKV3-20, SUV39H1, MCHR1, KLK15, SPTAN1, AQP9, GPX2, DPP4,
PDLIM1, NLRP12, RARS1, GMPS, UGT2B7, STC1, MT1A, TFG, SLC25A20, SYN1, CUBN, TMEM245, TFAP2B, OLFM4, DMRTA1, BBOX1, CDKN1B, SIX4, ADCY3, ADRB2, HSPB1, KCNJ10, CAMK2B, ACSL1, PNLIP,
WARS1, UGT1A6, TXNRD1, SMUG1, BMP2, PEX10, CLEC2A, SALL4, PTGIS, TTPA, ADH1B, EFS, TYR, ASPH, ARSI, STN1, ALOX12, UGT1A1, CNOT2, FEN1, FUT6, SLC18A2, DYNLT1, PRMT2, ACP3,
RPA2, RAD51B, HMGB1, GCGR, FOXA1, PHEX, PTGES, PNMT, CBS, NR1I2, MCM8, CYP21A2, AFP, NQO1, ATM, MDH2, AMD1, SMAD6, UGT1A3, XRCC6, HPD, SLC10A1, MDH1, ALDH2, CAMK2G,
CCKBR, BNIP3, ORM1, CD38, HK2, LRP2, SLC2A1, CBR1, CASP3, CKM, RXRA, SFTPB, OTC, SCARB2, IGF2R, RFX1, PTHLH, DNMT3B, SCN3A, GLP2R, NDUFS2, AVP, TNFRSF10B, PROC, PTPN3,
GUSB, SIRT3, AIF1, MMD, CYP1A2, COL14A1, MINK1, IL11, CRYAB, TET2, PPARGC1A, ENO2, FUT2, PTPN1, RHO, CYP26B1, HSP90B1, USF2, NUDT10, ANKRD11, NAAA, TCF7, GPAM, FES, DPT,
TRIM37, RNF19B, SCN8A, GLUL, ETS1, GAP43, PLA2G1B, ELOVL2, SIM2, RAET1E, RBFOX3, CT45A1, CFD, CPT1A, PRL, CNDP1, SLC5A7, ACKR1, BLNK, LPO, TBC1D4, ITGB3, MMP11, SOX9, SBDS,
MPST, ZNF423, ABCC1, GC, GSS, UROD, ADAMTS2, COMP, GAA, TAT, CPA6, IAPP, AMY2A, ABO, GGH, SDC2, PYGB, HLA-DRB5, PYGL, BMP7, P2RY12, IVL, ERAS, DLK1, STING1,
SLC26A4, BMP4, NGFR, SCN5A, MSTN, TNFRSF4, GJB2, NPPB, PRSS1, C1R, MYH6, PYGM, ACP5, RET, TOB1, JUN, FBN1, CA2, COL1A1, DCN, B4GALT1, GATA4, BCO1, PSEN2, PKLR,
SERPINH1, TP53, PDZD2, GSTA3, GSTA2, CYP2B6, GSTA4, GPIHBP1, PLAT, TNNT2, DFFA, CD55, GSTA1, RARA, DNAI1, PAX3, MLX, CTSC, FHIT, GNRH1, WDR11, TYMS, PGC, ASCL1, MBD1,
NUTM1, CNTFR, DDOST, MLXIPL, MNX1, CD80, XBP1, LAMA2, SDC1, PIGF, GH1, JAK2, SERPINB2, PLIN3, ABCC6, ITGAM, TNFSF11, ODC1, PAH
